maturity-onset diabetes of the young type 14
Rattus norvegicus, Rat Genome Database disease ontology annotations

A maturity-onset diabetes of the young that has material basis in heterozygous mutation in the APPL1 gene on chromosome 3p14.

Identifier: DOID:0111111
Synonyms: maturity-onset diabetes of the young-14; MODY14
Parent terms: is a maturity-onset diabetes of the young
Evidence codes: ISO sequence orthology

Genes annotated directly (1):
- Appl1 (adaptor protein, phosphotyrosine interacting with PH domain and leucine zipper 1): ISO from OMIM; ISO from ClinVar PMID:25741868
